intrahepatic bile duct development
Rattus norvegicus, Gene Ontology annotations

The progression of the intrahepatic bile ducts over time, from their formation to the mature structure. Intrahepatic bile ducts (bile ducts within the liver) collect bile from bile canaliculi in the liver, and connect to the extrahepatic bile ducts (bile ducts outside the liver).

Identifier: GO:0035622
Synonyms: IHBD development; intrahepatic biliary duct development
Parent terms: is a common bile duct development; part of liver development
Aspect: biological process
Evidence codes: ISO sequence orthology

Genes annotated directly (3):
- Gak (cyclin G associated kinase): acts upstream of or within, ISO
- Notch2 (notch receptor 2): acts upstream of or within, ISO
- Sox9 (SRY-box transcription factor 9): acts upstream of or within, ISO
